Organism: Homo sapiens
Source: Enrichr library Rummagene signatures
Set type: gene sets mined from supplementary tables of open-access papers
Resource: https://rummagene.com/

Labelled up (31):
- MX2 (MX dynamin like GTPase 2)
- CFI (complement factor I)
- UBE3D (ubiquitin protein ligase E3D)
- PON2 (paraoxonase 2)
- DARS1 (aspartyl-tRNA synthetase 1)
- STAT1 (signal transducer and activator of transcription 1)
- SYNCRIP (synaptotagmin binding cytoplasmic RNA interacting protein)
- MX1 (MX dynamin like GTPase 1)
- PFDN4 (prefoldin subunit 4)
- MTHFD2 (methylenetetrahydrofolate dehydrogenase (NADP+ dependent) 2, methenyltetrahydrofolate cyclohydrolase)
- TGOLN2 (trans-golgi network protein 2)
- MAPK12 (mitogen-activated protein kinase 12)
- SLC2A2 (solute carrier family 2 member 2)
- CDKN3 (cyclin dependent kinase inhibitor 3)
- TOMM40 (translocase of outer mitochondrial membrane 40)
- SAV1 (salvador family WW domain containing protein 1)
- PDAP1 (PDGFA associated protein 1)
- LAMTOR2 (late endosomal/lysosomal adaptor, MAPK and MTOR activator 2)
- SELENBP1 (selenium binding protein 1)
- USP21 (ubiquitin specific peptidase 21)
- TF (transferrin)
- TLR5 (toll like receptor 5)
- CPB2 (carboxypeptidase B2)
- COL4A2 (collagen type IV alpha 2 chain)
- NR4A2 (nuclear receptor subfamily 4 group A member 2)
- CYP2J2 (cytochrome P450 family 2 subfamily J member 2)
- ATG12 (autophagy related 12)
- STEAP4 (STEAP4 metalloreductase)
- SERINC1 (serine incorporator 1)
- CLTC (clathrin heavy chain)
- HAO1 (hydroxyacid oxidase 1)

Gene list: PMC3161900-pcbi.1002126.s007.xlsx-sig Up Lep MB-Unnamed 3
Study: PMC3161900
